Organism: Sus scrofa
Source: Gene Ontology annotations
Aspect: molecular function
Evidence codes: IEA electronic annotation

Genes annotated directly (2):
- GMPR2: enables, IEA
- GMPR: enables, IEA

GO term: GMP reductase activity
Catalysis of the reaction: IMP + NADP+ + NH4 = GMP + 2 H+ + NADPH.
Identifier: GO:0003920
Parent terms: is a oxidoreductase activity, acting on other nitrogenous compounds as donors, with NAD or NADP as acceptor
